# ornithine transport (GO:0015822)

Organism: Homo sapiens
Source: miEAA, GO Annotations indirect mature

microRNAs (83):
- hsa-miR-7852-3p
- hsa-miR-4476
- hsa-miR-651-3p
- hsa-miR-4731-5p
- hsa-miR-6756-5p
- hsa-miR-654-5p
- hsa-miR-3150b-3p
- hsa-miR-6828-5p
- hsa-miR-4498
- hsa-miR-181c-5p
- hsa-miR-4489
- hsa-miR-5001-5p
- hsa-miR-6829-5p
- hsa-miR-26a-5p
- hsa-miR-155-5p
- hsa-miR-3677-5p
- hsa-miR-3158-5p
- hsa-miR-32-5p
- hsa-miR-6739-3p
- hsa-miR-5589-3p
- hsa-miR-4784
- hsa-miR-4283
- hsa-miR-6876-5p
- hsa-miR-125b-5p
- hsa-miR-2467-3p
- hsa-miR-657
- hsa-miR-3916
- hsa-miR-5693
- hsa-miR-6079
- hsa-miR-4756-3p
- hsa-miR-3665
- hsa-miR-671-5p
- hsa-miR-24-3p
- hsa-miR-30a-3p
- hsa-miR-6766-5p
- hsa-miR-122-5p
- hsa-miR-92a-3p
- hsa-miR-185-3p
- hsa-miR-26b-5p
- hsa-miR-1251-3p
- hsa-miR-4537
- hsa-miR-98-5p
- hsa-miR-4802-3p
- hsa-miR-4717-3p
- hsa-miR-328-3p
- hsa-miR-4741
- hsa-miR-1260b
- hsa-miR-15a-5p
- hsa-miR-3148
- hsa-miR-92b-3p
- hsa-miR-3978
- hsa-miR-195-5p
- hsa-miR-5680
- hsa-miR-191-5p
- hsa-miR-1587
- hsa-miR-3620-5p
- hsa-miR-6858-5p
- hsa-miR-551b-5p
- hsa-miR-181b-5p
- hsa-miR-375-3p
- hsa-miR-541-3p
- hsa-miR-124-3p
- hsa-miR-4435
- hsa-miR-762
- hsa-miR-1205
- hsa-miR-652-3p
- hsa-miR-4694-3p
- hsa-miR-6804-5p
- hsa-miR-4689
- hsa-miR-3668
- hsa-miR-3678-3p
- hsa-miR-3919
- hsa-miR-4675
- hsa-miR-4656
- hsa-miR-193b-3p
- hsa-miR-3194-5p
- hsa-miR-15b-5p
- hsa-miR-181d-5p
- hsa-miR-4786-3p
- hsa-miR-4492
- hsa-miR-181a-5p
- hsa-miR-16-5p
- hsa-miR-3688-3p
